GO term: Nkx-2.5 complex
Species: Macaca mulatta
Database: Gene Ontology annotations
Description: A transcription factor complex formed by two or more subunits of Nkx-2.5. Nkx-2.5 is an evolutionary conserved transcription factor important for the specification and differentiation of cardiomyocytes during heart development. It is also required for spleen development. It binds DNA either as a monomer, or a homodimer, or a heterodimer complex to activate or inhibit expression of genes.
Identifier: GO:1990664
Parent terms: is a RNA polymerase II transcription regulator complex
Aspect: cellular component
Evidence codes: IEA electronic annotation

Genes annotated directly (1):
- NKX2-5 (NK2 homeobox 5): part of, IEA
